# peripheral nervous system neuron differentiation

Organism: Mus musculus
Source: Gene Ontology annotations
Aspect: biological process
Evidence codes: IMP mutant phenotype

The process in which a relatively unspecialized cell acquires specialized features of a neuron whose cell body resides in the peripheral nervous system.

Genes annotated directly (1):
- Pou4f1 (POU domain, class 4, transcription factor 1): acts upstream of or within, IMP (occurs in dorsal root ganglion; results in acquisition of features of sensory neuron) PMID:8876243; IMP (occurs in dorsal root ganglion; results in acquisition of features of sensory neuron) PMID:8955272; IMP (occurs in vestibulo-cochlear ganglion; results in acquisition of features of sensory neuron) PMID:8955272

Further genes annotated to more specific terms (11):
Slc25a46, Hand2, Onecut2, Isl1, Vcam1, Tbce, Hoxd9, Ntrk2, Nefh, Pmp22, Hoxd10

Identifier: GO:0048934
Parent terms: is a neuron differentiation; part of peripheral nervous system development
Child terms with annotated genes: peripheral nervous system neuron development (11); cardiac neuron differentiation (1)
